Organism: Macaca mulatta
Source: Gene Ontology annotations
Aspect: biological process
Evidence codes: IEA electronic annotation; ISS sequence or structural similarity

Genes annotated directly (1):
- PCSK9 (proprotein convertase subtilisin/kexin type 9): involved in, IEA; ISS

GO term: low-density lipoprotein particle receptor catabolic process
The chemical reactions and pathways resulting in the breakdown of a low-density lipoprotein particle receptor molecule, a macromolecule that undergoes combination with a hormone, neurotransmitter, drug or intracellular messenger to initiate a change in cell function.
Identifier: GO:0032802
Synonyms: LDL receptor breakdown; LDL receptor catabolic process; LDL receptor degradation; low-density lipoprotein receptor breakdown; low-density lipoprotein receptor catabolic process; low-density lipoprotein receptor catabolism
Parent terms: is a protein catabolic process; is a low-density lipoprotein receptor particle metabolic process; is a receptor catabolic process
